Cell type: E.absorptive, NA
Species: Homo sapiens
Database: singleCellBase
Papers: Intra-and Inter-cellular Rewiring of Human Colon during Uicerative Colitis
Tissue: NA

Markers, PMID 31348891 (37):
- RP11-416N2.3
- CELA3A (chymotrypsin like elastase 3A)
- CPA2 (carboxypeptidase A2)
- FABP1 (fatty acid binding protein 1)
- S100A6 (S100 calcium binding protein A6)
- LGALS4 (galectin 4)
- MYOM1 (myomesin 1)
- KRT8 (keratin 8)
- NWD2 (NACHT and WD repeat domain containing 2)
- EPCAM (epithelial cell adhesion molecule)
- CLDN7 (claudin 7)
- MSLN (mesothelin)
- ADCY5 (adenylate cyclase 5)
- OTOP2 (otopetrin 2)
- C4BPA (complement component 4 binding protein alpha)
- CLDN3 (claudin 3)
- LYPD8 (LY6/PLAUR domain containing 8)
- MYPN (myopalladin)
- FXYD3 (FXYD domain containing ion transport regulator 3)
- SULT1E1 (sulfotransferase family 1E member 1)
- CEACAM3 (CEA cell adhesion molecule 3)
- CA7 (carbonic anhydrase 7)
- RP11-227H15.4
- CTSE (cathepsin E)
- KRT18 (keratin 18)
- BEST4 (bestrophin 4)
- RP11-116O18.1
- CA4 (carbonic anhydrase 4)
- PHGR1 (proline, histidine and glycine rich 1)
- CELA3B (chymotrypsin like elastase 3B)
- CLDN4 (claudin 4)
- RP11-10N16.2
- TSPAN1 (tetraspanin 1)
- REN (renin)
- OTOP3 (otopetrin 3)
- LGALS3 (galectin 3)
- SDCBP2 (syndecan binding protein 2)
